Organism: Homo sapiens
Source: MSigDB 2026.2.Hs, GO biological process

Members (78):
- AQP1 (aquaporin 1 (Colton blood group))
- INO80 (INO80 complex ATPase subunit)
- SDE2 (spliceosome associated SDE2)
- MFAP4 (microfibril associated protein 4)
- PARP1 (poly(ADP-ribose) polymerase 1)
- MAPK11 (mitogen-activated protein kinase 11)
- ATR (ATR checkpoint kinase)
- OPN1SW (opsin 1, short wave sensitive)
- MAPK13 (mitogen-activated protein kinase 13)
- N4BP1 (NEDD4 binding protein 1)
- MC1R (melanocortin 1 receptor)
- ERCC4 (ERCC excision repair 4, endonuclease catalytic subunit)
- ZBTB1 (zinc finger and BTB domain containing 1)
- OPN3 (opsin 3)
- EIF2AK4 (eukaryotic translation initiation factor 2 alpha kinase 4)
- FBXW7 (F-box and WD repeat domain containing 7)
- HYAL2 (hyaluronidase 2)
- RHBDD1 (rhomboid domain containing 1)
- CDKN1A (cyclin dependent kinase inhibitor 1A)
- TIMP1 (TIMP metallopeptidase inhibitor 1)
- MMP9 (matrix metallopeptidase 9)
- MMP2 (matrix metallopeptidase 2)
- DSG1 (desmoglein 1)
- NEDD4 (NEDD4 E3 ubiquitin protein ligase)
- KDM1A (lysine demethylase 1A)
- RHNO1 (RAD9-HUS1-RAD1 interacting nuclear orphan 1)
- MMP3 (matrix metallopeptidase 3)
- MYC (MYC proto-oncogene, bHLH transcription factor)
- ATF4 (activating transcription factor 4)
- TAF1 (TATA-box binding protein associated factor 1)
- XPA (XPA, DNA damage recognition and repair factor)
- EIF2S1 (eukaryotic translation initiation factor 2 subunit alpha)
- ERCC1 (ERCC excision repair 1, endonuclease non-catalytic subunit)
- XPC (XPC complex subunit, DNA damage recognition and repair factor)
- MME (membrane metalloendopeptidase)
- DDB2 (damage specific DNA binding protein 2)
- TRIAP1 (TP53 regulated inhibitor of apoptosis 1)
- NLRP1 (NLR family pyrin domain containing 1)
- USP28 (ubiquitin specific peptidase 28)
- PCNA (proliferating cell nuclear antigen)
- MAP3K20 (mitogen-activated protein kinase kinase kinase 20)
- METTL3 (methyltransferase 3, N6-adenosine-methyltransferase complex catalytic subunit)
- OPN5 (opsin 5)
- YY1 (YY1 transcription factor)
- PPID (peptidylprolyl isomerase D)
- MDM2 (MDM2 proto-oncogene)
- BAK1 (BCL2 antagonist/killer 1)
- HYAL3 (hyaluronidase 3)
- ST20 (suppressor of tumorigenicity 20)
- CUL4B (cullin 4B)
- CERS1 (ceramide synthase 1)
- PRKCD (protein kinase C delta)
- RPL26 (ribosomal protein L26)
- POLD3 (DNA polymerase delta 3, accessory subunit)
- CASP9 (caspase 9)
- CUL4A (cullin 4A)
- MAPK14 (mitogen-activated protein kinase 14)
- MMP1 (matrix metallopeptidase 1)
- DDB1 (damage specific DNA binding protein 1)
- DHX36 (DEAH-box helicase 36)
- TP53 (tumor protein p53)
- NOC2L (NOC2 like nucleolar associated transcriptional repressor)
- COPS9 (COP9 signalosome subunit 9)
- AURKB (aurora kinase B)
- TMEM161A (transmembrane protein 161A)
- SMPD1 (sphingomyelin phosphodiesterase 1)
- RBX1 (ring-box 1)
- H2AC25 (H2A clustered histone 25)
- POLK (DNA polymerase kappa)
- NPM1 (nucleophosmin 1)
- STK11 (serine/threonine kinase 11)
- CRIP1 (cysteine rich protein 1)
- RUVBL2 (RuvB like AAA ATPase 2)
- SIRT1 (sirtuin 1)
- NSMCE3 (NSE3 component of SMC5/6 complex)
- PTPRK (protein tyrosine phosphatase receptor type K)
- HYAL1 (hyaluronidase 1)
- ACTR5 (actin related protein 5)

Gene set: GOBP_CELLULAR_RESPONSE_TO_UV
cellular response to UV
Exact source: GO:0034644
